GSK2333389
Homo sapiens, Probes & Drugs

Targets (6):
- ADK (adenosine kinase): inhibitor; biochemical pActivity 6.05
- PIK3CA (phosphatidylinositol-4,5-bisphosphate 3-kinase catalytic subunit alpha): biochemical pActivity 6.2
- PIK3CB (phosphatidylinositol-4,5-bisphosphate 3-kinase catalytic subunit beta): inhibitor; biochemical pActivity 7.79
- PIK3CD (phosphatidylinositol-4,5-bisphosphate 3-kinase catalytic subunit delta): inhibitor; biochemical pActivity 6.67
- PIK3CG (phosphatidylinositol-4,5-bisphosphate 3-kinase catalytic subunit gamma): biochemical pActivity 5.5
- RIOK2 (RIO kinase 2): inhibitor; biochemical pActivity 5.72
